Organism: Homo sapiens
Source: Gene Ontology annotations
Aspect: biological process
Evidence codes: IMP mutant phenotype

Genes annotated directly (1):
- SOX9 (SRY-box transcription factor 9): involved in, IMP PMID:20676705

Further genes annotated to more specific terms (5):
- TSKU (tsukushi, small leucine rich proteoglycan)
- NPPC (natriuretic peptide C)
- ATF2 (activating transcription factor 2)
- RARG (retinoic acid receptor gamma)
- CTDSPL2 (CTD small phosphatase like 2)

GO term: chondrocyte differentiation involved in endochondral bone morphogenesis
The process in which a chondroblast acquires specialized structural and/or functional features of a chondrocyte that will contribute to the development of a bone. A chondrocyte is a polymorphic cell that forms cartilage.
Identifier: GO:0003413
Parent terms: is a chondrocyte differentiation; part of cartilage development involved in endochondral bone morphogenesis
Child terms with annotated genes: growth plate cartilage chondrocyte differentiation (6); chondrocyte development involved in endochondral bone morphogenesis (4)
